Organism: Mus musculus
Source: Gene Ontology annotations
Aspect: biological process
Evidence codes: IDA direct assay; IEA electronic annotation; IGI genetic interaction; IMP mutant phenotype; ISO sequence orthology

Genes annotated directly (6):
- Fezf2 (Fez family zinc finger 2): involved in, IGI with UniProtKB:Q9VQ56 (occurs in neuroblast (sensu Vertebrata)) PMID:20152183; IEA
- Esrrb (estrogen related receptor, beta): involved in, IDA PMID:23040477
- Fezf1 (Fez family zinc finger 1): involved in, IGI with UniProtKB:Q9VQ56 (occurs in neuroblast (sensu Vertebrata)) PMID:20152183; IEA
- Cdk6 (cyclin dependent kinase 6): involved in, IEA; ISO
- Ncoa3 (nuclear receptor coactivator 3): involved in, IMP PMID:23019124
- Nanog (Nanog homeobox): involved in, IDA PMID:23040477

GO term: cell dedifferentiation
The process in which a specialized cell loses the structural or functional features that characterize it in the mature organism, or some other relatively stable phase of the organism's life history. Under certain conditions, these cells can revert back to the features of the stem cells that were their ancestors.
Identifier: GO:0043697
Parent terms: is a dedifferentiation; is a cellular developmental process
